Gene set: intermediate gray layer of SC
Species: Mus musculus
Database: Enrichr library Allen Brain Atlas
Set type: genes expressed above or below the brain average in a brain structure
Resource: http://www.brain-map.org/

Up-regulated or higher (301):
Adh4, Actbl2, Krt81, Amhr2, Pyroxd2, Stag2, Gpr55, Nr1h3, Hgf, Smpdl3b, CXORF66, Pdia2, Ttc28, TAS2R16, Tlcd2, Spo11, OR1S1, Edem3, Smc4, Lims1, Cxcl2, Pak4, Cdhr1, Vamp7, Igsf3,
Fam72a, Or2b11, Cavin1, Bnc2, Pcdhgc4, Catsperb, Cst8, Cdh5, C19ORF66, Neurl2, Tmem132c, Ube2l6, Or6n1, Lypd6b, Plekhn1, Fitm1, Klf2, ZNF205, P2rx2, Pglyrp1, Rbpms, Ccl25, Nek3, Tut4, Spn,
Rnase11, Cd3g, Cyp7a1, Neurog2, Map2k2, Wdr73, Cdca3, Ankk1, Tbc1d21, Or51i2, Ly86, Icmt, Ripor3, Fsip2, C10ORF107, Atp13a5, Mmp27, Vsig10l, Spata22, Dnajc5b, Rpl27, Dzip3, Or10p1, Fam180a, Myocd,
Prkd1, Ccdc89, Lmf1, Pfas, Pex7, Srd5a1, ZNF726, Kcnd3, Phldb2, Casp8, Lims2, Otx2, Gabrr1, Calcrl, Slc11a1, Vezf1, Ttc36, Tceal7, Ednra, Ephb1, Pigl, Samd11, Sox14, Lypd6, Or4n5,
Shbg, Cplx3, Morn2, Krt36, Mcm4, Cnmd, Acer3, Poldip3, Rptn, Ube2e1, C11ORF88, Tbc1d25, Vtn, Hlf, Hpgd, Lrrc19, Itga8, Crybb3, Hdac10, Exd1, Zfp467, Lpxn, Chrnb3, Actn2, R3hdml,
Phf2, Nxt2, Slc6a20b, Sema4d, Arrdc5, Mrc1, Or9a2, ZNF778, Tktl2, Ddo, SLCO1B3, Nr2e1, Slc12a5, Cdca2, Slc2a2, Gipc2, Igsf6, Prps1l1, Ifna4, Gpr33, Il36a, Oplah, ZNF780B, LOC102723903, Ctnnb1,
Ly6g6d, Adam28, Slc2a9, Ube2t, Meox1, Ly75, Tmbim4, Pkhd1, Ankrd44, Tgm5, Or1b1, Cachd1, Cxxc4, Pi15, Or6a2, Zscan5b, Sp1, Sgcg, Slc5a8, Krtap15-1, Prex2, Ppp1r35, Cdh19, Stx3, Fbxl7,
Npnt, Ramp1, S100a6, Nfkb2, Efcab5, Mzt1, Rorb, Serpina11, Lrig3, Atp7b, C1ORF53, Pigv, Ptchd3, Chrna3, Rfx6, Pde3a, Prpf4, Axin2, Wwtr1, Igfals, Plcb4, Or13j1, Edn1, Xpnpep2, Thbs2,
Angpt4, Zfpm2, Prkag3, Ephb3, Ptpmt1, Lrrtm2, Rnf144a, Kif6, Rhbdd3, Dydc1, Fam151b, Tigd2, Krt71, Qrich2, Plac8l1, Pfkfb1, C2cd4c, OR1L6, Cysltr2, Rnf111, Pgpep1l, Erp27, Gli3, Marchf4, Pou4f1,
Tmem39a, Ciita, Zfp462, Gdpd4, Gfer, Dock7, Chrna9, Dsg4, Aldob, Sema6a, Mmp28, Tssk2, Rnase12, Elp4, Ubqln2, Lef1, Mab21l1, Prg2, Smarca4, Gtf3a, Gabrr2, Stat5a, Minpp1, Lmo1, Tfap2e,
Ugt3a1, Polq, Otop2, Prx, Aloxe3, Pdcd1, Mad2l2, Adcy7, Or52d1, Col1a1, Mynn, Neurod4, Krt6b, Myl9, Pigc, Tpd52l1, Slc26a3, Fam162b, TRIM6-TRIM34, Pitx2, Nkain3, Egflam, Kat2b, VN1R4, Spag5,
OR11A1, Mst1r, Traf4, Il17re, Gna13, Gpr22, Slc5a12, Farp1, Neto2, Gjb6, Lrrk1, Cop1, Slc7a13, Tex11, Fancc, Ovch2, Slc25a29, Wasf3, Ephx3, Tnfrsf11a, Ppp3r2, SLFN12L, Dclre1c, Yes1, Btn2a2,
Pcdh18

Down-regulated or lower (300):
Abcd4, Abhd2, Abhd3, Acads, Actn4, Adi1, Adm, Aff3, Agfg2, Aimp2, Akap8, Aldh1l2, Als2, Ankmy2, Anln, Appbp2, Arf3, Arhgap36, Arhgdia, Arhgdig, Arl4a, Ascc2, Atp11b, B3gnt8, Bag2,
Bbs7, Bcl2l2, Bfar, Bhlha15, Bid, Bub1, C14ORF37, C15ORF57, C17ORF70, C19ORF43, C19ORF47, C1ORF85, C1qtnf6, C3ORF38, C5ORF30, Ca12, Carm1, Cbr1, Cbx3, Ccdc137, Cd8b1, Cd99l2, Cdc34, Cdc42bpg, Cdyl2,
Cela1, Cfap263, Chchd5, Chchd6, Cisd2, Clptm1l, Cnot1, Col4a2, Comt, Coq8b, Cotl1, Cpeb1, Cpsf3, Crb2, Crh, Crim1, Crtc2, Csrnp2, Cxcl10, Cyp51, Dcdc2a, Ddah2, Dhcr7, Dhrs11, Dhrs7,
Dhx30, Dlk1, Dlx1, Dnaja4, Dnajb4, Ears2, Edf1, Eefsec, Egr4, Eif2s1, Eif4a3, Emd, Eno4, Enox2, Entpd5, Epm2aip1, Ercc4, Ero1a, Erp29, F2, Fam162a, Fam53a, Fbxo8, Fdft1, Fdps,
Fem1a, Fgd2, Fhad1, Fis1, Fkbp3, Galnt11, Gcc2, Glo1, Gls, Gnaz, Gng11, Gpr68, Gtf2h2, Gtf3c2, Gtf3c5, Hax1, Ppox, Hdac6, Hes3, Hinfp, Homer2, Hook3, Hsd17b13, Hsd3b7, Ift52,
Ikzf3, Ilkap, Ipo13, ISY1-RAB43, Jund, Kcnmb4, Kcnv2, Kifc1, Klhl15, Kmt5c, Kras, Larp1, Lcmt1, Lig1, Lime1, Lman2l, Lmbrd1, Lmo7, Lrrn2, Manbal, Mapkap1, Mapre1, Marco, Marveld2, Mcee,
Mcrs1, Mep1a, Mettl6, Mical2, Mlc1, Mpnd, Mrpl12, Mrpl20, Mrpl32, Mrps12, Mrps2, Mrps23, Mrps28, Mms19, Msl1, Mybpc3, Myh4, Myo1c, Myo5b, Mypn, N4bp2l1, Naa16, Nab1, Ncstn, Ndst1,
Negr1, Nfkbie, Nfu1, Nol11, Nol12, Nol3, Nsmce1, Nsun5, Nucb2, Olfml2b, Oma1, Osbpl6, Osgin1, P4ha2, Paics, Pan3, Pcdh17, Pcgf6, Pcmtd1, Pdgfa, Pex5, Pfdn2, Pglyrp2, Phf23, Pip5k1b,
Plbd1, Plekha1, Plod2, Pnpo, Pnrc2, Polr2b, Prelid3b, Prkci, Proz, Ptgr2, Rab3b, Rabl2, Rala, Rassf7, Retreg1, Rexo2, Rin2, Riox2, Rmnd1, Rnf115, Rnf121, Rnf167, Rnps1, Rpl18a, Rpn1,
Rps13, Rps19, Rps6kl1, Runx1, Ryr1, Sav1, Sdk1, Sec63, Setd5, Wbp4, Sfrp2, Sh3bp5l, Sirt3, Slc16a4, Slc25a22, Slc26a8, Slc33a1, Slc38a7, Slc41a3, Slc68a1, Smg5, Snrnp27, Spata7, Spryd4, Srbd1,
Stc1, Stn1, Syt4, Tbck, Tbrg4, Tbxas1, Terf1, Thop1, Thra, Tm6sf1, Tmed4, Tmeff1, Tmem237, Tmem39b, Tmem79, Tmem9b, Tmlhe, Tnk1, Tomm6, Tor1a, Lcp1, Tpp1, Trappc2l, Trappc5, Trmt5,
Trmt6, Trp53inp1, Tspan33, Ttc12, Txn1, Ube2a, Ubl4a, UGT1A3, Use1, Uso1, Usp48, Vat1, Vkorc1l1, Vps37c, Vps54, Vps72, Wnt4, Xrcc6, Yap1, Zfand5, Zfp148, Zfp410, Zfp42, Zfp654, Zmat5
